Organism: Rattus norvegicus
Source: Gene Ontology annotations
Aspect: biological process
Evidence codes: IEA electronic annotation

Genes annotated directly (1):
- Atp2a1 (ATPase sarcoplasmic/endoplasmic reticulum Ca2+ transporting 1): involved in, IEA

Further genes annotated to more specific terms (187):
Slc35a1 Serinc2 Slc25a19 Pctp G6pc1 Cdc50a Calhm6 Slc35a3 Slc37a1 Slc25a51 Gja1 Mttp Atp8b5 Xkr7 Prelid3b Stard7 P2rx7 Gltp Osbpl6 Ankh Abca7 Slc25a32 Rab11fip3 Apoa2 Vps13d
Adcy10 Atp11b Atp8b1 Slc35d2 Apoa5 Lrrc8c Atp11a Slc35d3 Atp8b4 Esyt1 Plscr2 Osbpl8 Atp10b Slc44a4 Calhm3 Pitpna Ano9 Abcg8 Slc66a2 Abca1 Ano4 Slc25a16 Pitpnm3 Abca12 Slc35b4
Atp11c Xkr6 Slc25a36l1 Apoa4 Calhm1 Pltp Slc25a47 Panx1 Plscr1 Lrrc8a Plscr4 Ano3 Slc35a2 Slc25a41 Ano5 Dna2 Abcc1 Slc25a17 Ano7 Pitpnc1 Slc25a33 Slc35a4 Slc17a9 Vps13a Slc19a1
Lrrc8b Vmp1 Osbpl9 Slc25a36 Slc25a51l1 Atg9b Stxbp1 Lrrc8e Pitpnm2 Abcb4 Abcc5 Slc25a42 Prelid3a Osbpl10 Slc35d4 Slc37a2 Slc35g3 Osbpl2 Abcc4 Atp8b2 Apoc2 Pla2g10 G6pc3 Slc35c1 Slc35d1
Serinc5 Slc25a5l1 Vdac2 Osbpl5 Xkr9 Apoa1 Slc25a24 Tmem63b Apoe Atp8a2 Slc35b3 Slc33a1 Triap1 Cptp Abcg1 Abcc6 Etnppl Slc25a35 Syt1 Osbp Abca4 Apoc3 Epg5 Plscr1l1 Slc25a52
Gjb1 Ano6 Plscr3 Atp9b Abcd1 Mfsd2a Abcb1a Xkr8 Vapa Atp8a1 ENSRNOG00000064148 Calhm2 Vat1 Abcb1b Gltpd2 Psd Plscr5 Shoc2 Slc35c2 Ldlr Atp10a Slc25a19l1 Slc35b2 Trpc5 Slc4a1
Pitpnm1 Slc25a4 Scarb1 Tnfaip8l3 Pitpnb Serinc3 Apoc1 Scarb2 Cdc50b Slc25a5 Atp10d Slc35b1 Slc37a4 Clptm1l Scp2 Plekha8 Cd47 Kcnn4 Vps13c Slc25a54 Nme4 Osbpl11 Tmem30c Slc35a5 Vapb
Atp8b3 Atp9a Spns1 Xkr4 Trpv4 Tmem41b Slc25a25 Slc46a2 Slc25a31 Abca3 Atg9a Slc25a23

GO term: organophosphate ester transport
The directed movement of organophosphate esters into, out of or within a cell, or between cells, by means of some agent such as a transporter or pore. Organophosphate esters are small organic molecules containing phosphate ester bonds.
Identifier: GO:0015748
Parent terms: is a transport
Child terms with annotated genes: nucleotide transport (48); hexose phosphate transport (5); phosphoenolpyruvate transport (1); nucleotide-sugar transmembrane transport (14); coenzyme A transport (4); phospholipid transport (115); fatty-acyl-CoA transport (3); thiamine pyrophosphate transmembrane transport (3)
